# Clenbuterol

Organism: Homo sapiens
Source: Harmonizome dataset HMDB Metabolites of Enzymes
Set type: metabolite
Association: protein-metabolite associations by manual literature curation
Measurement: association by literature curation

Genes (7):
ADRB1, ADRB2, ADRB3, CYP1A1, CYP1A2, NGF, TNF

Link: http://www.hmdb.ca/metabolites/HMDB15477
